Organism: Homo sapiens
Source: Enrichr library BioPlex 2017
Set type: proteins that physically interact with the named protein or belong to its complex
Resource: http://bioplex.hms.harvard.edu/

Genes (33):
ADCY6 AP1G2 B3GALT6 CSGALNACT2 DSE EXT1 FKRP FZD3 FZD6 GOLIM4 GPRC5C KEAP1 KIF5A KIF5B KIF5C KLC1 KLC2 KLC3 KLC4 LEMD3 LSR NCAPD3 NCAPH2 OCLN SARAF
SERINC1 SMC2 SPPL2B SYNGR2 TMEM231 TUSC3 ZDHHC9 ZFPL1

Gene set: C19orf46
